OMIM Gene-Disease Associations
Organism: Homo sapiens
Source: Harmonizome
Disease- or phenotype-causing gene mutations for heritable human diseases or phenotypes curated from biomedical publications

ANIB2 (aneurysm, intracranial berry, 2)
ZEB1 (corneal dystrophy, posterior polymorphous, 3)
SLC5A1 (glucose/galactose malabsorption)
DEL9P (chromosome 9p deletion syndrome)
MENOQ3 ({menopause, natural, age at, qtl3})
TNFRSF13B (immunoglobulin a deficiency 2)
VEGFC (lymphedema, hereditary, id)
SPG16 (spastic paraplegia 16, x-linked, complicated)
LAMA2 (muscular dystrophy, congenital merosin-deficient)
POMT1 (muscular dystrophy-dystroglycanopathy (limb-girdle), type c, 1)
NR0B1 (46xy sex reversal 2, dosage-sensitive)
COL6A1, COL6A2, COL6A3 (bethlem myopathy; OMIM mapping confirmed by DO. [SN]. (Human Disease Ontology, DOID_0050663))
CBX2 (46xy sex reversal 5)
HPCX2 ({prostate cancer, hereditary, x-linked 2})
MYH6 ({sick sinus syndrome 3})
DES (scapuloperoneal syndrome, neurogenic, kaeser type)
GABRG2 (epilepsy, generalized, with febrile seizures plus, type 3)
CP ([hypoceruloplasminemia, hereditary])
AKT1 (cowden syndrome 6)
IFNG, TIRAP ({tuberculosis, protection against})
IRAK4 (irak4 deficiency)
GAN (giant axonal neuropathy-1)
SGSH (mucopolysaccharidisis type iiia (sanfilippo a))
MAFD4 (major affective disorder 4)
EWSR1 (ewing sarcoma; A bone cancer that has_material_basis in neural crest cells derived_from undeveloped, undifferentiated neuroectoderm. (Human Disease Ontology, DOID_3369))
BMPR1B (chrondrodysplasia, acromesomelic, with genital anomalies)
MENOQ4 ({menopause, natural, age at, qtl4})
TRH (thyrotropin-releasing hormone deficiency)
CDB2, TGFBI (corneal dystrophy, thiel-behnke type)
MMD2 (miyoshi muscular dystrophy 2)
